Organism: Dictyostelium discoideum
Source: Gene Ontology annotations
Aspect: biological process
Evidence codes: IEA electronic annotation

Genes annotated directly (1):
- pssA: involved in, IEA

GO term: phosphatidylserine biosynthetic process
The chemical reactions and pathways resulting in the formation of phosphatidylserines, any of a class of glycerophospholipids in which the phosphatidyl group is esterified to the hydroxyl group of L-serine.
Identifier: GO:0006659
Synonyms: phosphatidylserine anabolism; phosphatidylserine biosynthesis; phosphatidylserine formation; phosphatidylserine synthesis
Parent terms: is a phosphatidylserine metabolic process; is a modified amino acid biosynthetic process; is a glycerophospholipid biosynthetic process
